Phenotype: Cor pulmonale
Species: Homo sapiens
Database: Human Phenotype Ontology gene annotations
Description: Right-sided heart failure resulting from chronic hypertension in the pulmonary arteries and right ventricle.
Identifier: HP:0001648
Parent terms: is a Abnormal right ventricle morphology

Genes with this phenotype in their diseases (15):
- ACTA1 (actin alpha 1, skeletal muscle): Congenital fiber-type disproportion myopathy (ORPHA:2020, occasional)
- BTK (Bruton tyrosine kinase): Bruton-type agammaglobulinemia (OMIM:300755)
- CFTR (CF transmembrane conductance regulator): cystic fibrosis (OMIM:219700, 1/7)
- FCGR2A (Fc gamma receptor IIa): cystic fibrosis (OMIM:219700, 1/7)
- FLNA (filamin A): frontometaphyseal dysplasia 1 (OMIM:305620)
- HACD1 (3-hydroxyacyl-CoA dehydratase 1): Congenital fiber-type disproportion myopathy (ORPHA:2020, occasional)
- ITGA7 (integrin subunit alpha 7): Congenital fiber-type disproportion myopathy (ORPHA:2020, occasional)
- MAP3K20 (mitogen-activated protein kinase kinase kinase 20): Congenital fiber-type disproportion myopathy (ORPHA:2020, occasional)
- MYL2 (myosin light chain 2): Congenital fiber-type disproportion myopathy (ORPHA:2020, occasional)
- SELENON (selenoprotein N): Congenital fiber-type disproportion myopathy (ORPHA:2020, occasional)
- SOX9 (SRY-box transcription factor 9): Isolated Pierre Robin sequence (ORPHA:718, occasional)
- SREBF1 (sterol regulatory element binding transcription factor 1): hereditary mucoepithelial dysplasia (OMIM:158310)
- TGFB1 (transforming growth factor beta 1): cystic fibrosis (OMIM:219700, 1/7)
- TPM2 (tropomyosin 2): Congenital fiber-type disproportion myopathy (ORPHA:2020, occasional)
- TPM3 (tropomyosin 3): Congenital fiber-type disproportion myopathy (ORPHA:2020, occasional)
